Set: nectin2
Species: Homo sapiens
Database: Harmonizome dataset GeneRIF Biological Term Annotations
Set type: biological term
Association: gene-biological term associations from literature-supported statements describing functions of genes
Measurement: association by literature curation

Genes (7):
ZYX, NECTIN2, CD226, NECTIN3, DDX3X, PVR, CADM1
